Organism: Aspergillus nidulans FGSC A4
Source: Gene Ontology annotations
Aspect: molecular function
Evidence codes: IBA biological aspect of ancestor; IEA electronic annotation

Genes annotated directly (1):
- ANIA_05731: enables, IBA; IEA

GO term: riboflavin reductase (NADPH) activity
Catalysis of the reaction: reduced riboflavin + NADP+ = riboflavin + NADPH + 2 H+.
Identifier: GO:0042602
Synonyms: NADPH-riboflavin oxidoreductase activity
Parent terms: is a riboflavin reductase [NAD(P)H] activity
